# areata

Organism: Homo sapiens
Source: Harmonizome dataset GeneRIF Biological Term Annotations
Set type: biological term
Association: gene-biological term associations from literature-supported statements describing functions of genes
Measurement: association by literature curation

Genes (45):
- AFG2A (AAA ATPase AFG2A)
- AIRE (autoimmune regulator)
- CCL2 (C-C motif chemokine ligand 2)
- CD40 (CD40 molecule)
- CLEC16A (C-type lectin domain containing 16A)
- CTLA4 (cytotoxic T-lymphocyte associated protein 4)
- CXCL1 (C-X-C motif chemokine ligand 1)
- CXCL10 (C-X-C motif chemokine ligand 10)
- CXCL12 (C-X-C motif chemokine ligand 12)
- CXCL9 (C-X-C motif chemokine ligand 9)
- FAS (Fas cell surface death receptor)
- FASLG (Fas ligand)
- FCGR1A (Fc gamma receptor Ia)
- FCGR1BP (Fc gamma receptor Ib, pseudogene)
- FCRL3 (Fc receptor like 3)
- FLG (filaggrin)
- FOXP3 (forkhead box P3)
- GNLY (granulysin)
- HLA-C (major histocompatibility complex, class I, C)
- HLA-DQB1 (major histocompatibility complex, class II, DQ beta 1)
- HSPA1B (heat shock protein family A (Hsp70) member 1B)
- ICAM1 (intercellular adhesion molecule 1)
- ICOSLG (inducible T cell costimulator ligand)
- IFNG (interferon gamma)
- IL13 (interleukin 13)
- IL16 (interleukin 16)
- IL1B (interleukin 1 beta)
- IL1RN (interleukin 1 receptor antagonist)
- IL2 (interleukin 2)
- IL2RA (interleukin 2 receptor subunit alpha)
- IL36RN (interleukin 36 receptor antagonist)
- IL6 (interleukin 6)
- KLRK1 (killer cell lectin like receptor K1)
- LTA (lymphotoxin alpha)
- MC2R (melanocortin 2 receptor)
- MICA (MHC class I polypeptide-related sequence A)
- NOS3 (nitric oxide synthase 3)
- NOTCH4 (notch receptor 4)
- PSIP1 (PC4 and SRSF1 interacting protein 1)
- PTPN22 (protein tyrosine phosphatase non-receptor type 22)
- TNF (tumor necrosis factor)
- TNFSF13 (TNF superfamily member 13)
- TNFSF13B (TNF superfamily member 13b)
- TRAF1 (TNF receptor associated factor 1)
- VDR (vitamin D receptor)
